GO term: precatalytic spliceosome
Species: Dictyostelium discoideum
Database: Gene Ontology annotations
Description: A spliceosomal complex that is formed by the recruitment of a preassembled U5-containing tri-snRNP to the prespliceosome. Although all 5 snRNPs are present, the precatalytic spliceosome is catalytically inactive. The precatalytic spliceosome includes many proteins in addition to those found in the associated snRNPs.
Identifier: GO:0071011
Parent terms: is a spliceosomal complex
Child terms with annotated genes: U2-type precatalytic spliceosome (4)
Aspect: cellular component
Evidence codes: IBA biological aspect of ancestor

Genes annotated directly: part of, IBA (24):
DDB_G0279535, DDB_G0281621, DDB_G0286361, DDB_G0289453, DDB_G0294559, lsm2, lsm3, lsm8, nhp2l1, phf5a, prpf31, prpf38a, prpf38b, prpf4, sf3b2, sf3b4, sf3b5, smu1, snrp70, snrpD1, snrpD2, snrpD3, snrpE, snrpG

Further genes annotated to more specific terms (3):
- sf3b3 (CPSF domain-containing protein)
- snrpF (LSM domain-containing protein)
- sf3a2 (U1-type zinc finger-containing protein)
